KLF16
Homo sapiens, miEAA, miRTarBase mature

microRNAs (29):
- hsa-miR-1293
- hsa-miR-185-5p
- hsa-miR-1909-3p
- hsa-miR-214-3p
- hsa-miR-3150b-3p
- hsa-miR-3165
- hsa-miR-3619-5p
- hsa-miR-4306
- hsa-miR-4483
- hsa-miR-4644
- hsa-miR-4651
- hsa-miR-4751
- hsa-miR-4784
- hsa-miR-5192
- hsa-miR-608
- hsa-miR-6510-5p
- hsa-miR-6722-3p
- hsa-miR-6732-5p
- hsa-miR-6752-5p
- hsa-miR-6798-5p
- hsa-miR-6825-5p
- hsa-miR-6842-5p
- hsa-miR-6861-3p
- hsa-miR-6880-5p
- hsa-miR-7106-5p
- hsa-miR-7110-5p
- hsa-miR-7154-3p
- hsa-miR-761
- hsa-miR-8071
